# GOMF_MEDIUM_CHAIN_FATTY_ACID_COA_LIGASE_ACTIVITY

Organism: Mus musculus
Source: MSigDB 2026.2.Mm, GO molecular function

medium-chain fatty acid-CoA ligase activity

Members (8):
Acsf2, Acsl3, Acsm1, Acsm2, Acsm3, Acsm4, Acsm5, Acss3

Exact source: GO:0031956
